# CALCOCO2

Organism: Homo sapiens
Source: Harmonizome dataset Pathway Commons Protein-Protein Interactions
Set type: interacting protein
Association: protein-protein associations from low-throughput or high-throughput protein-protein interaction data
Measurement: association by data aggregation

calcium binding and coiled-coil domain 2. This gene encodes a coiled-coil domain-containing protein. The encoded protein functions as a receptor for ubiquitin-coated bacteria and plays an important role in innate immunity by mediating macroautophagy. Alternatively spliced transcript variants encoding multiple isoforms have been observed for this gene. [provided by RefSeq, May 2012] (NCBI Entrez Gene Database, 10241)

Genes (950):
EIF3D, RPRD2, COPB1, ABCA9, PSMC2, HDAC1, EXOSC10, ST6GALNAC6, RAG1, KANK2, MUC3A, PITX2, CDC42EP1, EIF3A, PAFAH1B1, RPL30, SGO2, TPH1, KRT16, TRPM1, HSP90B1, PSMB1, DHX9, LDHAL6A, MAP3K5,
ALDOA, KIF12, RUVBL1, DAZAP2, LOX, RPS6KA3, SNRPD3, NSUN2, HACD3, RPL22, KLB, RPL26L1, CALU, TPR, IGF2BP2, RPS3A, RPL5, RPL15, ITGA11, CEP170, SMC2, HNRNPR, TRIM21, ELFN1, RPS10,
PSMB3, RPLP1, BRD10, PSMA6, ABRA, HNRNPA3, KRT73, MDH1, FSCN1, GEMIN4, PIM1, ADAMTS20, FBXO2, DUSP15, PRKAA2, HK1, AGK, CROCC, TCL1A, PRRC2A, APBA3, PABPC4, PSMC4, USP36, SPATA24,
SEC16A, RB1CC1, AZI2, KIF20B, RPS6KA4, RPS4X, EIF3L, ZFHX3, RACK1, SYK, TMPRSS11A, RPS2, SIK2, YWHAE, KRT6B, RPL23A, SHC1, SGPL1, RPL4, MAP1LC3C, CDC5L, ANKAR, ANXA1, HSP90AA1, ATP6V1G2,
ZC2HC1C, CSF1, DDR1, CKM, TUBB2A, HNRNPDL, SNRPF, DAXX, ZNF101, MYO6, MSR1, TP53RK, LSM4, IQGAP1, FNDC11, ENTREP1, CAB39, RPS15A, CLSTN1, IRF3, UBE2K, FZD10, MRTFA, PHF20, CCT7,
ADNP, HNRNPA2B1, ITGB4, MRPL14, ERBIN, UBA52, GSTM1, FLII, ARFGEF2, CFAP91, CLTC, RPS9, ANGPT2, TUBA4B, ZNF408, RPL3, LIMS1, CBFB, SPATA31H1, SDF4, TUBB, RAB14, SQOR, SMN2, ATG9A,
NIP7, RPL19, BAHCC1, SQSTM1, FANCM, EXOSC1, FBF1, HSPA8, SPR, TRABD2A, CKB, SLC25A3, H4C6, RPS12, RPA2, ZNF106, EIF3H, NAV3, LTN1, LARS1, RPL7A, RPP30, POLR1C, AURKB, ZNF354B,
TNR, PKM, PDPK1, GRB10, CPLX1, PPIA, GDI1, GABARAPL2, PKN2, KRT9, NCOR2, TRAF4, MARK1, PRPF4, CTBP1, CDK5RAP2, TRIM28, LCN12, HSPB1, ACTB, KRT7, SMARCA5, GUK1, NPC1L1, COPA,
IPO7, EIF3F, KMT2A, BOLA2, NAIP, TNK1, RANBP2, SIK3, IGF2BP3, DYNLRB1, CPNE7, HNRNPU, TUBA1C, PDIA4, CDK3, NPTX2, SBNO2, CHMP2A, PRKAB2, CRISPLD2, TRAF2, KRT6A, ASPH, TUFM, ORC5,
PRKAG1, TRAF3, RABL6, OXCT1, MAP1A, TNIK, RBBP5, STAU1, DLAT, RPL7, ASAH1, NUDT3, SMC6, CAPRIN1, CCT3, MATN4, SUCLG2, RALGAPA1, PDHB, APOB, UBA1, PTPN11, KRT77, GTF2I, CKAP4,
LAMB2, PEA15, THOC2, DPYSL2, ACACB, COPE, GNL3, BRWD1, IDS, HEBP1, LNX1, PSMC5, ENO3, LARP1, ETV3, ACTC1, PLOD2, QPCTL, FASTK, UBTF, KCNG3, CEP290, TPI1, LUZP1, TMEM131L,
SRP14, MTREX, GSN, IMMT, LMNA, H3-3A, PUF60, LGALS7B, DNAJB12, PTBP1, MARK3, PRPF19, CDC42BPG, RPS25, PRKAB1, EPRS1, GOLGB1, SKP1, NAT10, ENKD1, PHB1, PSMA5, RPSA, ADSL, THBS1,
DNAJC10, SMC4, PSMD11, ALDH3A2, TUBB6, HOXA10, GOLGA2, CCT6A, ATP5F1A, RNF31, HNRNPUL2, SNRPE, CSE1L, CAVIN1, TBK1, ENO1, MYL6, NOP2, PRKN, AAK1, EIF5A, DENND6B, RPL35A, XPO1, BCAP31,
MAP3K11, SMARCD1, MCM10, USP10, RAB35, FBXO22, MRPL16, RPS11, RPN1, MELK, DENND3, SHANK2, UBE2V1, IARS1, MED12L, SRP9, LPCAT2, ZNF586, DYNC1I2, EXOC4, KANSL1, SYNCRIP, MAGI1, DRC4, SUB1,
DNAH8, DLST, ZNF205, RRM1, IQGAP3, MARS1, MTRF1, RPL18A, ILF2, PRKAA1, PFKP, EZR, EEF2, MYBBP1A, PTK2B, RPL6, HNRNPH1, SNRPB2, RFX7, HDAC6, HMGB1, MAX, CSMD2, HCFC2, APEX2,
RPS27L, KALRN, HNRNPM, ZNF638, MVP, PSMB7, GPR158, GPRC5A, CNOT11, S100A8, DSP, NEFM, PSMB4, HNRNPC, RPS5, PCP4, FAM117B, FUS, EXOC1, IKBKG, MAPRE1, ANLN, MYO1D, HADHB, QDPR,
ZBTB18, COPB2, ZNF426, PADI2, TNS2, PSMD4, ABCB1, MAP3K7, NPM1, QARS, PEBP1, NUMA1, SH3RF1, FER, RPS21, H2AC4, GFPT1, GSK3B, RPL12, TAF2, HADHA, BMP2K, STRAP, HNRNPL, PALD1,
MATR3, DIRAS2, AGO2, EIF3G, OPTN, POLG, SLC5A3, HNRNPK, FN1, AJAP1, KRT78, EPPK1, ATP5F1C, ACTL6A, ACACA, RBBP7, CTR9, GIT2, RPS19, NAP1L1, TTC23L, SYNE1, PRDX1, FH, EEF1G,
FLNB, AHNAK2, PRKACA, DDX20, KRT15, BPTF, ZBTB40, WDFY3, RBFA, SMTN, CALR, TMED2, MAP1LC3A, RPL10, PSMA4, FASTKD1, CEP55, DACT1, AP4B1, SF3B1, KRT17, RNF2, TMED9, EIF4G1, CAMK1D,
ZNF740, ECH1, ARID4B, GTF3C4, FZR1, CNTN5, MTPAP, FLNC, HNRNPUL1, MRE11, DDB1, KAT7, RPL17, GANAB, HRNR, UCHL1, MIB1, NQO2, DDX5, SETX, PSMA7, CALB1, JUN, DICER1, EIF3I,
POLR3A, ALYREF, NCOR1, ZNF326, FRMPD4, EP400, DNAJC13, SRI, GAK, EPC1, SDHA, ANP32A, PRKCSH, RAB1A, AIMP1, CKMT1A, KRT10, VPS72, HNRNPA1, RAD50, PRG4, NPR1, RPLP0, HDAC7, ACOT8,
HSPH1, ZNF703, UQCRFS1, RPL8, CSNK2A1, LGALS3BP, CHLSN, PRKDC, AP2B1, RPS7, FOSL2, GEMIN5, S100A9, COL8A1, KRT80, SF3B3, KRT8, RPL11, NUAK1, STK10, CAMKK2, KPNB1, CNOT4, CPSF2, VAMP2,
LIMA1, USP48, NUCLEOLIN, IL1B, SACS, ERP44, RUNX1, FERMT3, PSMC3, PABPC1, SVOPL, EFTUD2, EIF3C, TFG, FYCO1, SPTAN1, RHPN1, TAB3, CAVIN3, ARID5B, RPN2, MAP1B, RAN, PML, HSPA4,
STK33, KRT19, SNX19, POLI, PEF1, ULK3, RUNX2, KRT18, DBNDD2, TNFRSF18, MAP3K1, XRCC6, RUVBL2, AIMP2, FAR1, SLC25A10, TDG, NONO, FAM120A, MFHAS1, DPM1, RPL24, PRPF8, MARK2, TXLNA,
RNH1, DHX15, PSMB6, SNRPD2, MET, TUBB3, SNRNP200, FAM90A1, ATM, TNPO1, NFIL3, PSMD3, TRAP1, TENM2, MIDEAS, POLR1A, ITGAL, RIMS2, PRKCD, PPL, CCNT1, TPP1, GAPDH, PLA2G4A, CAMK2D,
HSPA5, AGRN, RBM39, PLEKHH1, KRT1, PLEC, RARS1, MCF2L2, ZZEF1, PTBP2, RPS23, CHAF1B, RPL27A, SNRPA1, FAF2, CYBA, ARFGAP1, NOMO2, PPP2R3B, HSPA9, BPNT1, ZNF541, ABLIM1, ECPAS, TCP1,
MAPK8, NUP188, CCT4, CENPV, HNRNPF, DTD1, EWSR1, TUBA1B, HNRNPAB, HSPA6, MAPK14, OBSCN, IGHG1, MYH9, ETV6, BUB1, IKBKE, SF3A1, GPC4, KRT4, RPL13A, PGAM1, AURKA, YWHAG, CLEC11A,
DSC1, FRMD6, RPS16, XKRX, ANXA2, DCD, RRBP1, PSMD2, CFL1, CDV3, GYS1, HIRA, MAVS, DIP2B, SERPINB12, H1-1, DYNC1LI2, RBMX, MAST4, TBL2, HMMR, RPS18, RPS6, PSMD1, DDX21,
GCN1, TXN, SNRNP40, INSM1, TP53BP1, MAP7D1, YWHAB, SMARCA4, NRDC, AIFM2, DNAJA1, CCDC191, SIPA1L3, PKN1, GDI2, DDX24, CAT, RBM10, PCBP2, PSMA1, KRT13, OPHN1, DDX51, RPL31, DDAH1,
SURF4, RBFOX2, RCN2, MDN1, KARS1, NDN, GNAI1, DYNLL1, SERBP1, RPS29, SH3BGRL2, ZC3H18, RNF11, SACK1H, FBXL18, ZC3H7B, TTN, SRPK1, ALPK3, PRKAR1B, MUC5AC, AHNAK, DYNC1LI1, KRT2, RAB11FIP5,
H2AZ1, CALM1, VCP, IL16, RPS20, PRKAG2, C4A, KIAA0319, BICRA, EGFR, TANK, FLG2, PCP4L1, GABARAPL1, RRP1B, EMD, TUBA4A, TNK2, HSD17B4, RPS27, MAG, DDOST, SEC11C, ARG1, DYNC1H1,
MCM4, FXR2, ACOX1, TEX2, UBC, MARK4, JUP, HSPA1B, ATP5PO, PRR11, PSMA3, FOXC2, DARS1, GEMIN2, SF3B2, TGM3, TUBA1A, CDC26, DUSP12, HIRIP3, SHE, RANGAP1, FMR1, PRMT1, PSMD13,
PDHA2, PRKCA, OTUD4, PDS5B, RPL14, UBE3B, PSMC1, CCT2, TWF2, XPOT, EIF3E, YWHAQ, MCTP2, LETM1, ELAVL1, UPF1, MLEC, RPL23, DNM1, PPP3R1, POP4, ABCA1, RIN1, ACTN4, SAMD9L,
LGALS1, EEA1, ELOA2, LARP4B, HSP90AB1, LRP1B, RPS24, PHF6, SUCLG1, HNRNPD, MYO1C, DDX47, HOXB5, RPL37A, ATP5F1B, RPL10A, FLNA, HTATSF1, PREX2, DHX58, ATP1A1, RPS6KA1, GRWD1, YWHAZ, SMYD4,
RPS14, TRAK1, RPS13, LYZ, PCGF1, EHHADH, PGK1, GABRR1, XYLT1, ARNT2, FAM107A, MSH6, CCDC33, LBX2, AP2A1, KRT14, TUBB4B, MAGEB10, RPL27, HSPD1, RPS3, AP5B1, CYP2U1, KRT5, TRRAP,
SF3B4, IQCB1, AP2M1, TBKBP1, ALB, PFDN5, CACNA1G, EEF1D, SFPQ, EEF1A1, PPIP5K2, PSMA2, AGPAT1, ILF3, PSMB5, YBX1, H2BC14, ERC2, RPS6KA6, ATP6V1D, SPTBN1, GSK3A, KTN1, MYC, TAX1BP1,
STK4, RPL18, NUP98, CDIPT, SYN2, CAD, TMED10, CCM2L, UTRN, SERPINH1, PPA2, MRGBP, DSG1, STXBP1, RAB3C, LGALS8, PIAS4, RPS28, IGF2BP1, PGD, PIGK, PRPF6, WIPF1, N4BP1, PSMC6,
PDLIM4, ABCD3, YAF2, ZNF451, PSMD12, RPL13, CAMK2G, CALD1, KLF10, YBEY, TUBB8, STK3, DST, EIF3B, RPS8, MYO18A, PFDN2, CNTNAP2, TRAF6, ATP2A2, XRN2, FASN, HBA2, PSMB2, RPS26

Link: http://www.ncbi.nlm.nih.gov/gene/10241
